GO term: regulation of dendritic spine morphogenesis
Species: Rattus norvegicus
Database: Gene Ontology annotations
Description: Any process that modulates the rate, frequency, or extent of dendritic spine morphogenesis, the process in which the anatomical structures of a dendritic spine are generated and organized. A dendritic spine is a protrusion from a dendrite and a specialized subcellular compartment involved in synaptic transmission.
Identifier: GO:0061001
Parent terms: is a regulation of neuron projection development; is a regulation of anatomical structure morphogenesis; is a regulation of postsynapse organization
Regulates: regulates dendritic spine morphogenesis
Child terms with annotated genes: negative regulation of dendritic spine morphogenesis (10); positive regulation of dendritic spine morphogenesis (36)
Aspect: biological process
Evidence codes: IBA biological aspect of ancestor; IDA direct assay; IEA electronic annotation; IGI genetic interaction; IMP mutant phenotype; ISO sequence orthology; ISS sequence or structural similarity

Genes annotated directly (23):
- Ppfia2 (PPFI scaffold protein A2): involved in, IEA; ISO
- Zdhhc15 (zDHHC palmitoyltransferase 15): involved in, IMP PMID:31189538
- Lrrk2 (leucine-rich repeat kinase 2): involved in, ISS (occurs in striatum neuron); IEA; ISO
- Adam10 (ADAM metallopeptidase domain 10): involved in, IMP PMID:22328515
- Sipa1l1 (signal-induced proliferation-associated 1 like 1): involved in, IDA PMID:11502259; IBA
- Epha4 (Eph receptor A4): involved in, ISS; IEA; ISO
- Smad3 (SMAD family member 3): involved in, IMP PMID:26030849
- Tanc2 (tetratricopeptide repeat, ankyrin repeat and coiled-coil containing 2): involved in, IMP PMID:30021165; IBA
- Arc (activity-regulated cytoskeleton-associated protein): involved in, IGI with ComplexPortal:CPX-1134 (occurs in hippocampal neuron) PMID:15537891
- Srcin1 (SRC kinase signaling inhibitor 1): involved in, ISS; IBA; ISO
- Kif1a (kinesin family member 1A): involved in, IMP PMID:30021165
- Arhgap33 (Rho GTPase activating protein 33): involved in, IMP PMID:24003235
- Cfl1 (cofilin 1): involved in, ISS (occurs in hippocampal neuron); IEA; ISO
- Cdk5 (cyclin-dependent kinase 5): involved in, ISS; ISO
- Pdlim5 (PDZ and LIM domain 5): involved in, IDA PMID:19900557
- Dnm3 (dynamin 3): involved in, IMP PMID:15741233
- Nlgn3 (neuroligin 3): involved in, ISS; ISO; ISS PMID:21808020
- Cdk5r1 (cyclin-dependent kinase 5 regulatory subunit 1): involved in, ISS; ISO
- Ppp1r9a (protein phosphatase 1, regulatory subunit 9A): involved in, IMP PMID:15473970
- Abi2 (abl-interactor 2): involved in, ISO
- Shank3 (SH3 and multiple ankyrin repeat domains 3): involved in, ISO; ISS (occurs in hippocampal neuron) PMID:21795692
- Arhgap44 (Rho GTPase activating protein 44): involved in, IBA; IEA; ISO
- Lzts3 (leucine zipper tumor suppressor family member 3): involved in, IMP PMID:27252646; IBA

Further genes annotated to more specific terms (43):
- Actr2 (actin related protein 2)
- Actr3 (actin related protein 3)
- Afdn (afadin, adherens junction formation factor)
- Baiap2 (BAR/IMD domain containing adaptor protein 2)
- Camk2b (calcium/calmodulin-dependent protein kinase II beta)
- Caprin1 (cell cycle associated protein 1)
- Caprin2 (caprin family member 2)
- Cask (calcium/calmodulin dependent serine protein kinase)
- Cttn (cortactin)
- Cux2 (cut-like homeobox 2)
- Dbn1 (drebrin 1)
- Dhx36 (DEAH-box helicase 36)
- Dnm1l (dynamin 1-like)
- Dock4 (dedicator of cytokinesis 4)
- Dtnbp1 (dystrobrevin binding protein 1)
- Eef2k (eukaryotic elongation factor-2 kinase)
- Efna1 (ephrin A1)
- Elmo2 (engulfment and cell motility 2)
- Ephb2 (Eph receptor B2)
- Gprasp3 (G protein-coupled receptor associated sorting protein family member 3)
- Grm5 (glutamate metabotropic receptor 5)
- Il1rapl1 (interleukin 1 receptor accessory protein-like 1)
- Itpka (inositol-trisphosphate 3-kinase A)
- Kalrn (kalirin, RhoGEF kinase)
- Lrp8 (LDL receptor related protein 8)
- Mapre3 (microtubule-associated protein, RP/EB family, member 3)
- Marcks (myristoylated alanine rich protein kinase C substrate)
- Mfn1 (mitofusin 1)
- Mfn2 (mitofusin 2)
- Mir132 (microRNA 132)
- Ngef (neuronal guanine nucleotide exchange factor)
- Nlgn1 (neuroligin 1)
- Opa1 (OPA1, mitochondrial dynamin like GTPase)
- Pafah1b1 (platelet-activating factor acetylhydrolase 1b, regulatory subunit 1)
- Pak3 (p21 (RAC1) activated kinase 3)
- Pten (phosphatase and tensin homolog)
- Ptprd (protein tyrosine phosphatase, receptor type, D)
- Reln (reelin)
- Slc30a1 (solute carrier family 30 member 1)
- Stau2 (staufen double-stranded RNA binding protein 2)
- Tiam1 (TIAM Rac1 associated GEF 1)
- Twf1 (twinfilin actin-binding protein 1)
- Ube3a (ubiquitin protein ligase E3A)
